Organism: Gallus gallus
Source: Gene Ontology annotations
Aspect: molecular function
Evidence codes: IBA biological aspect of ancestor; IEA electronic annotation; ISS sequence or structural similarity

Genes annotated directly (1):
- UBA5: enables, IBA; IEA; ISS

GO term: UFM1 activating enzyme activity
Catalysis of the activation of the small ubiquitin-related modifier UFM1, through the formation of an ATP-dependent high-energy thiolester bond.
Identifier: GO:0071566
Parent terms: is a ubiquitin-like modifier activating enzyme activity
